MP_DECREASED_NEOCORTEX_SIZE
Mus musculus, MSigDB 2026.2.Mm, Mammalian Phenotype Ontology

size reduction or truncation of the neocortex

Exact source: MP:0020069

Members (8):
- Pqbp1 (polyglutamine binding protein 1)
- Elp2 (elongator acetyltransferase complex subunit 2)
- Pantr2 (POU domain, class 3, transcription factor 3 adjacent noncoding transcript 2)
- Slc1a4 (solute carrier family 1 (glutamate/neutral amino acid transporter), member 4)
- Magoh (mago homolog, exon junction complex core component)
- Arfgef1 (ARF guanine nucleotide exchange factor 1)
- Htt (huntingtin)
- Cep135 (centrosomal protein 135)
